Pathway: Capecitabine Action Pathway
Species: Rattus norvegicus
Database: PathWhiz, Enrichment Map gene sets
Identifier: PW000256
Note: members projected from human orthologs

Genes (5):
Cda, Ces1d, Slc28a1, Tymp, Tyms
